Organism: Homo sapiens
Source: Enrichr library Rummagene signatures
Set type: gene sets mined from supplementary tables of open-access papers
Resource: https://rummagene.com/

Labelled up (79):
- ANXA1 (annexin A1)
- AQP3 (aquaporin 3 (Gill blood group))
- BTNL9 (butyrophilin like 9)
- CD38 (CD38 molecule)
- CDK6 (cyclin dependent kinase 6)
- CMTM7 (CKLF like MARVEL transmembrane domain containing 7)
- CR1 (complement C3b/C4b receptor 1 (Knops blood group))
- CR1L (complement C3b/C4b receptor 1 like)
- CSF2RB (colony stimulating factor 2 receptor subunit beta)
- CSGALNACT1 (chondroitin sulfate N-acetylgalactosaminyltransferase 1)
- CST3 (cystatin C)
- CXCL1 (C-X-C motif chemokine ligand 1)
- CXCL2 (C-X-C motif chemokine ligand 2)
- CXCL3 (C-X-C motif chemokine ligand 3)
- CYBB (cytochrome b-245 beta chain)
- CYTH3 (cytohesin 3)
- DENND3 (DENN domain containing 3)
- DIPK1B (divergent protein kinase domain 1B)
- DLL1 (delta like canonical Notch ligand 1)
- EBF1 (EBF transcription factor 1)
- EPB41L2 (erythrocyte membrane protein band 4.1 like 2)
- FAM169A (family with sequence similarity 169 member A)
- FTH1 (ferritin heavy chain 1)
- GATA2 (GATA binding protein 2)
- GLRX (glutaredoxin)
- GNAQ (G protein subunit alpha q)
- GNB4 (G protein subunit beta 4)
- GPR65 (G protein-coupled receptor 65)
- HIP1R (huntingtin interacting protein 1 related)
- HS3ST3B1 (heparan sulfate-glucosamine 3-sulfotransferase 3B1)
- HTR3A (5-hydroxytryptamine receptor 3A)
- ID2 (inhibitor of DNA binding 2)
- IGLL1 (immunoglobulin lambda like polypeptide 1)
- IGLL5 (immunoglobulin lambda like polypeptide 5)
- IL13RA1 (interleukin 13 receptor subunit alpha 1)
- IL7R (interleukin 7 receptor)
- ITGA4 (integrin subunit alpha 4)
- ITM2C (integral membrane protein 2C)
- JAM3 (junctional adhesion molecule 3)
- JCHAIN (joining chain of multimeric IgA and IgM)
- KCTD12 (potassium channel tetramerization domain containing 12)
- KIT (KIT proto-oncogene, receptor tyrosine kinase)
- KSR1 (kinase suppressor of ras 1)
- LAT2 (linker for activation of T cells family member 2)
- LMO2 (LIM domain only 2)
- LST1 (leukocyte specific transcript 1)
- LYZ (lysozyme)
- MAP3K20 (mitogen-activated protein kinase kinase kinase 20)
- MS4A7 (membrane spanning 4-domains A7)
- NIBAN1 (niban apoptosis regulator 1)
- NREP (neuronal regeneration related protein)
- NUCB2 (nucleobindin 2)
- OR1A1 (olfactory receptor family 1 subfamily A member 1)
- OR1A2 (olfactory receptor family 1 subfamily A member 2)
- PAG1 (phosphoprotein membrane anchor with glycosphingolipid microdomains 1)
- PAM (peptidylglycine alpha-amidating monooxygenase)
- PDE3B (phosphodiesterase 3B)
- PDE4D (phosphodiesterase 4D)
- PFKFB3 (6-phosphofructo-2-kinase/fructose-2,6-biphosphatase 3)
- PKP4 (plakophilin 4)
- PMEPA1 (prostate transmembrane protein, androgen induced 1)
- PRDM1 (PR/SET domain 1)
- PRKACB (protein kinase cAMP-activated catalytic subunit beta)
- RADX (RPA1 related single stranded DNA binding protein, X-linked)
- RFLNB (refilin B)
- RHBDF2 (rhomboid 5 homolog 2)
- SATB1 (SATB homeobox 1)
- SCN3A (sodium voltage-gated channel alpha subunit 3)
- SLC2A5 (solute carrier family 2 member 5)
- SLC40A1 (solute carrier family 40 member 1)
- SMAD3 (SMAD family member 3)
- SNX22 (sorting nexin 22)
- SORL1 (sortilin related receptor 1)
- SOX4 (SRY-box transcription factor 4)
- SPPL2B (signal peptide peptidase like 2B)
- SPRY1 (sprouty RTK signaling antagonist 1)
- SSPN (sarcospan)
- TMEM273 (transmembrane protein 273)
- ZBTB16 (zinc finger and BTB domain containing 16)

Set: PMC9099323-44229 2022 5 MOESM4 ESM.xlsx-GSE39411 UP-regulated-Table S2 List Of Identified DEGs By The GEO2R Analysis Of GSE9411 GEO Datasets P-value 0 05 logFC 1
Study: PMC9099323, GSE39411, GSE9411
